Organism: Gallus gallus
Source: Gene Ontology annotations
Aspect: biological process
Evidence codes: IDA direct assay; IEA electronic annotation; ISS sequence or structural similarity

Genes annotated directly (3):
- RBM22 (RNA binding motif protein 22): involved in, IEA; ISS
- TAS2R40 (taste 2 receptor member 40): involved in, IDA PMID:25180257
- TAS2R7 (taste receptor, type 2, member 7): involved in, IDA PMID:25180257

Genes annotated directly: involved in, IEA (15):
ACER2, ANKRD1, CERS1, CRHBP, FBP1, GAS6, GPLD1, KCNE2, KCNH2, KCNQ1, MYC, NKX3-1, PPM1E, PPM1F, WNK4

Further genes annotated to more specific terms (57):
CYP2W1, GSTA4, ACAA1, ABCB11, CYP2J23, A0A8V1A6M7, GSTA2, GSTO2, CYP2AC2, LOC396380, CYP1A2, N6AMT1, CYP17A1, BPHL, CYP2AC7, ABHD10, AOX1, LOC107050492, DPYD, CYP46A1, PRKCE, AS3MT, CYP26B1, GSTM2, CYP2AB3,
AHR2, AHR1B, CYP1B1, CYP2C18, NUDT15, CYP2AB1, LOC395611, CYP2R1, CYP2AC1, FMO4, CYP1A1, CYP2AB2, CBR3, AADAC, LOC100859645, GSTA3, CYP26A1, CYP1C1, CYP2U1, AHRR, CYP2C23b, CYP2W2, LOC121106452, CYP2J19, CYP2AB4,
CYP2C18L, ALDH2, AHR1A, CYP2C23a, UPP2, A0A8V1ACL2, CYP2AB5

GO term: cellular response to xenobiotic stimulus
Any process that results in a change in state or activity of a cell (in terms of movement, secretion, enzyme production, gene expression, etc.) as a result of a stimulus from a xenobiotic, a compound foreign to the organism exposed to it. It may be synthesized by another organism (like ampicilin) or it can be a synthetic chemical.
Identifier: GO:0071466
Parent terms: is a response to xenobiotic stimulus; is a cellular response to chemical stimulus
Child terms with annotated genes: xenobiotic metabolic process (57)
